# GAPO syndrome

Organism: Homo sapiens
Source: GenCC gene-disease validity submissions

Genes (1):
- ANTXR1 (ANTXR cell adhesion molecule 1): strong (autosomal recessive, Ambry Genetics); strong (autosomal recessive, Labcorp Genetics (formerly Invitae)) PMID:19622764 PMID:23602711; supportive (autosomal recessive, Orphanet) PMID:23602711; definitive (autosomal recessive, G2P) PMID:23602711 PMID:27587992; 2 more

Identifier: MONDO:0009263
